Disease: hypogonadotropic hypogonadism 11 with or without anosmia
Species: Mus musculus
Database: Alliance of Genome Resources disease annotations
Description: A hypogonadotropic hypogonadism that has material basis in homozygous mutation in the TACR3 gene on chromosome 4q24.
Identifier: DOID:0090071
Synonyms: HH11; TACR3-related condition
Parent terms: is a autosomal recessive disease; is a hypogonadotropic hypogonadism; is a Olfaction Disorders
Evidence codes: IEA electronic annotation; TAS traceable author statement

Associated genes (1):
- Tacr3 (tachykinin receptor 3): implicated, TAS (Tacr3<tm1Jasi>) PMID:22253416 | implicated via orthology, IEA based on TACR3 (Hsa)
